Organism: Homo sapiens
Source: Gene Ontology annotations
Aspect: biological process
Evidence codes: IMP mutant phenotype

Genes annotated directly (1):
- ZNF827 (zinc finger protein 827): involved in, IMP PMID:25150861

GO term: negative regulation of shelterin complex assembly
Any process that stops, prevents or reduces the frequency, rate or extent of shelterin complex assembly.
Identifier: GO:1904791
Synonyms: down regulation of Pot1 complex assembly; down regulation of Pot1-Tpz1 complex assembly; down regulation of shelterin complex formation; down regulation of telosome assembly; down-regulation of Pot1 complex assembly; down-regulation of Pot1-Tpz1 complex assembly
Parent terms: is a negative regulation of protein-containing complex assembly; is a regulation of shelterin complex assembly
Regulates: negatively regulates shelterin complex assembly
